Organism: Bos taurus
Source: Gene Ontology annotations
Aspect: biological process
Evidence codes: IBA biological aspect of ancestor; IEA electronic annotation; ISS sequence or structural similarity

Genes annotated directly (3):
- PSMD10 (proteasome 26S subunit, non-ATPase 10): involved in, IEA
- PSMD5 (proteasome 26S subunit, non-ATPase 5): involved in, IEA
- PSMD9 (proteasome 26S subunit, non-ATPase 9): involved in, IEA; ISS; IBA

GO term: proteasome regulatory particle assembly
The aggregation, arrangement and bonding together of a mature, active proteasome regulatory particle complex.
Identifier: GO:0070682
Synonyms: proteasome regulatory complex assembly
Parent terms: is a proteasome assembly
